# carnitine transmembrane transporter activity

Organism: Pseudomonas aeruginosa PAO1
Source: Gene Ontology annotations
Aspect: molecular function
Evidence codes: IBA biological aspect of ancestor; IDA direct assay; ISS sequence or structural similarity

Enables the transfer of carnitine across a membrane. Carnitine is a compound that participates in the transfer of acyl groups across the inner mitochondrial membrane.

Genes annotated directly (8):
- PA3888 (ABC transporter permease): enables, ISS PMID:17660277
- PA3889 (ABC transporter): enables, ISS PMID:17660277
- PA3890 (ABC transporter permease): enables, ISS PMID:17660277
- PA3891 (ABC transporter ATP-binding protein): enables, ISS PMID:17660277
- PA5095 (ABC transporter permease): enables, IBA
- PA5376 (ABC transporter ATP-binding protein): enables, IDA PMID:19919675
- PA5377 (ABC transporter permease): enables, IDA PMID:19919675; IBA
- PA5388 (hypothetical protein): enables, IDA PMID:19919675

Identifier: GO:0015226
Synonyms: vitamin Bt transporter activity
Parent terms: is a quaternary ammonium group transmembrane transporter activity; is a modified amino acid transmembrane transporter activity
